Organism: Schizosaccharomyces pombe
Source: Gene Ontology annotations
Aspect: biological process
Evidence codes: IBA biological aspect of ancestor; IEA electronic annotation; ISM sequence model

Genes annotated directly (3):
- fmd3: involved in, IEA; IBA
- SPOM_SPAC29B12.13 (S-(hydroxymethyl)glutathione synthase): involved in, ISM
- fmd1: involved in, IEA; IBA

GO term: formaldehyde catabolic process
The chemical reactions and pathways resulting in the breakdown of formaldehyde (methanal, H2C=O), the simplest aldehyde.
Identifier: GO:0046294
Synonyms: formaldehyde breakdown; formaldehyde catabolism; formaldehyde degradation; methanal catabolic process; methanal catabolism
Parent terms: is a small molecule catabolic process; is a aldehyde catabolic process; is a formaldehyde metabolic process; is a cellular detoxification of aldehyde
